Pituitary carcinoma
Homo sapiens, DisGeNET, curated associations

UMLS: C0346300
Class: Neoplastic Process

Associated genes (6):
- PRL (prolactin): score 0.32; CTD; 3 papers
- AGTR1 (angiotensin II receptor type 1): score 0.30; CTD; 1 papers
- CDKN1B (cyclin dependent kinase inhibitor 1B): score 0.30; CTD; 1 papers
- DRD2 (dopamine receptor D2): score 0.30; CTD; 1 papers
- GH1 (growth hormone 1): score 0.30; CTD; 1 papers
- IGF1 (insulin like growth factor 1): score 0.30; CTD; 1 papers
